Organism: Xenopus laevis
Source: Alliance of Genome Resources disease annotations
Evidence codes: IEA electronic annotation

Associated genes (2):
- pex14.L (peroxisomal biogenesis factor 14 L homeolog): implicated via orthology, IEA based on PEX14 (Hsa)
- pex14.S (peroxisomal biogenesis factor 14 S homeolog): implicated via orthology, IEA based on PEX14 (Hsa)

Disease: peroxisome biogenesis disorder 13A
A Zellweger syndrome that has material basis in homozygous mutation in the PEX14 gene on chromosome 1p36.
Identifier: DOID:0080487
Synonyms: PBD13A; peroxisome biogenesis disorder 13A (Zellweger); PEX14-RELATED CONDITION
Parent terms: is a peroxisomal biogenesis disorder; is a Zellweger syndrome
